Organism: Canis lupus familiaris
Source: Gene Ontology annotations
Aspect: biological process
Evidence codes: IBA biological aspect of ancestor; IEA electronic annotation

Genes annotated directly (1):
- MYO1E (myosin IE): involved in, IBA; IEA

Genes annotated directly: involved in, IEA (5):
EDNRA, ENPEP, HEYL, PTPRO, WT1

Further genes annotated to more specific terms (25):
ACTA2, AQP1, BASP1, BMP4, CCBE1, CD34, COL4A3, COL4A4, EDN1, FOXJ1, JAG1, KLF15, LGR4, NOTCH1, NOTCH2, NPHS1, OSR1, PDGFB, PDGFRA, PDGFRB, PECAM1, PODXL, SULF1, SULF2, TCF21

GO term: glomerulus development
The progression of the glomerulus over time from its initial formation until its mature state. The glomerulus is a capillary tuft which forms a close network with the visceral epithelium (podocytes) and the mesangium to form the filtration barrier and is surrounded by Bowman's capsule in nephrons of the vertebrate kidney. The glomerulus is part of the nephron and is restricted to one body segment.
Identifier: GO:0032835
Synonyms: glomerular development
Parent terms: is a animal gross anatomical part developmental process; part of nephron development
Child terms with annotated genes: glomerular basement membrane development (8); glomerular epithelium development (13); glomerulus vasculature development (14); glomerulus morphogenesis (5); metanephric glomerulus development (8)
